Disease: brachydactyly type A1
Species: Homo sapiens
Database: Rat Genome Database disease ontology annotations
Description: A brachydactyly characterized by rudimentary or fused middle phalanges of all the digits and shortened proximal phalanges of the thumbs and big toes.
Identifier: DOID:0110964
Synonyms: BDA1; Farabee-Type Brachydactyly; SHORT STATURE WITH NONSPECIFIC SKELETAL ABNORMALITIES 2; SNSK2
Parent terms: is a brachydactyly; is a autosomal dominant disease; is a Short stature with nonspecific skeletal abnormalities
Child terms with annotated genes: brachydactyly type A1C (1); brachydactyly type A1D (1)
Evidence codes: EXP inferred from experiment; IAGP association of genotype and phenotype; ISO sequence orthology; ISS sequence or structural similarity

Genes annotated directly (3):
- GDF5 (growth differentiation factor 5): IAGP PMID:20683927
- IHH (Indian hedgehog signaling molecule): EXP from CTD; IAGP from ClinVar; IAGP from OMIM; 14 more
- SHH (sonic hedgehog signaling molecule): ISO PMID:15841179

Further genes annotated to more specific terms (1):
BMPR1B
